# Bardet-Biedl syndrome 1

Organism: Xenopus tropicalis
Source: Alliance of Genome Resources disease annotations
Evidence codes: IEA electronic annotation

A Bardet-Biedl syndrome that has material basis in homozygous mutation in the BBS1 gene on chromosome 11q13.

Associated genes (2):
- bbs1 (Bardet-Biedl syndrome 1): implicated via orthology, IEA based on BBS1 (Hsa), Bbs1 (Mmu)
- ccdc28b (coiled-coil domain containing 28B): implicated via orthology, IEA based on CCDC28B (Hsa)

Identifier: DOID:0110123
Synonyms: Bardet-Biedl syndrome type 1; BBS1; BBS1-RELATED CILIOPATHY; BBS1-RELATED CONDITION
Parent terms: is a Bardet-Biedl syndrome
